Organism: Homo sapiens
Source: Probes & Drugs

Targets (22):
- ADRA1A (adrenoceptor alpha 1A): biochemical pActivity 5.86
- ADRA1B (adrenoceptor alpha 1B): biochemical pActivity 5.26
- ADRA1D (adrenoceptor alpha 1D): biochemical pActivity 5.84
- ADRA2A (adrenoceptor alpha 2A): biochemical pActivity 5.58
- ADRA2B (adrenoceptor alpha 2B): biochemical pActivity 5.78
- CHRM1 (cholinergic receptor muscarinic 1): biochemical pActivity 5.7
- DRD1 (dopamine receptor D1): biochemical pActivity 5.83
- DRD2 (dopamine receptor D2): biochemical pActivity 5.56
- DRD3 (dopamine receptor D3): biochemical pActivity 5.65
- HRH1 (histamine receptor H1): biochemical pActivity 5.72
- HRH2 (histamine receptor H2): biochemical pActivity 5.78
- HTR1A (5-hydroxytryptamine receptor 1A): biochemical pActivity 5.6
- HTR1B (5-hydroxytryptamine receptor 1B): biochemical pActivity 5.68
- HTR1D (5-hydroxytryptamine receptor 1D): biochemical pActivity 5.53
- HTR1E (5-hydroxytryptamine receptor 1E): biochemical pActivity 5.45
- HTR2A (5-hydroxytryptamine receptor 2A): biochemical pActivity 5.82
- HTR2C (5-hydroxytryptamine receptor 2C): biochemical pActivity 5.97
- HTR5A (5-hydroxytryptamine receptor 5A): biochemical pActivity 5.6
- OPRK1 (opioid receptor kappa 1): biochemical pActivity 6.0
- OPRM1 (opioid receptor mu 1): biochemical pActivity 5.37
- SIGMAR1 (sigma receptor chaperone 1): biochemical pActivity 6.1
- TMEM97 (transmembrane protein 97): biochemical pActivity 6.38

Compound: T3-CLK-N
